# hsa-miR-497-5p

Organism: Homo sapiens
Source: ENCORI (starBase), predicted sites supported by Argonaute CLIP-seq

Targets (2830):
LAMB1, CTTN, CCNJ, ZBTB33, SESN2, SOX5, HMGA2, DMPK, PRKACA, TMCC1, ZBTB11, OTUD4, PHYHIP, SETD3, AKAP11, SYS1, PPP1R26, AL441992.2, ZNF623, PSAT1, MPP7, HYCC2, PDK1, ZIM2, ADSS2,
ARHGAP35, PGAP6, WBP2, SRGAP1, FBXO22, STAT5A, ACSL3, OLR1, BCL7A, SOWAHC, SMAD5, TSPAN7, TAF7, ACVR1B, PEX10, C15orf40, ZBTB37, RPUSD1, NRN1, THRB, AL031708.1, HIC2, KITLG, ASNSD1, PROX1,
VSIG10, STX4, LRP12, SH3PXD2A, SCN2B, B4GALT1, DDX54, NAA40, BX470111.1, ARPP19, TRANK1, EIF2S3B, HIPK2, RACGAP1, GAK, KDSR, SLC25A22, ESPL1, UNC119B, BIRC5, COQ6, MRPL14, IRF1, ANKRD13D, TBC1D10B,
IGF1R, PAN3, POLD3, NUTF2, DNAJC5, EXOSC2, BACH1, IPO8, ADAM10, POF1B, TUFT1, ARHGAP19, SLC6A9, LRRTM2, OSTM1, TGOLN2, HTT, BICD1, NFE2L2, PNPLA6, SMYD5, DGCR2, ARHGEF10, DYNLT3, ACVRL1,
C1QTNF5, CDV3, DUS4L-BCAP29, GAREM1, SNX16, PPIG, AL139300.1, ZNF367, CLCN5, SEC22C, ING5, FREM2, ERI1, MAP7, CIPC, NAA15, ETV3, TRIM11, RPRD2, PEAK1, CACNA2D3, STARD7, CD80, STK10, GSTCD,
MIDN, AMOTL2, RHOBTB3, CHORDC1, KANK1, EDC3, SLC15A4, SNTB2, LIMD1, SLC35F5, BCL2L11, PALD1, ARHGAP18, CCNT1, NAPG, CKAP5, MRPS18A, AC084337.2, ZNF362, CENPB, SLC38A12, CC2D1B, C11orf68, SMG5, CDC37L1,
TRIM37, NPR3, MAP3K7, SIK1, CDK19, GNG7, EFTUD2, SLC68A1, HMBS, NAA60, RBM15, ZBTB20, ZNF532, SLC38A9, SCOC, KCTD5, UBAP1, ZBTB40, UCP2, CAMK2A, MPZL1, PCDHA7, RNF8, NF1, AL136295.4,
ASXL1, KLHL18, ATP8A1, DDX21, RNF125, ACP2, ANKIB1, SMAD3, SGMS2, ZNF518A, CTNNA1, TP53INP2, MAMDC2, RNMT, DNAJC11, ANKRD13B, ETV1, IPPK, ADRA2C, MADD, FKBP9, SLC38A4, PTPRJ, UBE2Q1, TMEM123,
GIT1, CCT2, RAB1A, PCDHA3, SHROOM3, PITPNA, PTPN1, CAND1, HGSNAT, CTSF, ZBTB5, PEG3, FZD4, MTFR1L, PLEKHA3, AHCY, MRPL11, ABLIM1, PDIK1L, SVEP1, SPEN, RELT, CDR2, ETNK1, TBX2,
RRP1B, PALS1, GALNT1, ZBTB16, ZDHHC23, STK33, ITGA7, USP22, ABCF3, FBXL18, CMIP, RGMB, KCTD20, MKX, DICER1, HSPA8, ATP6V0B, NACC1, MZB1, PPP1R13B, PHF19, ACTR1A, SLC22A15, CDON, CCDC88C,
AC093884.1, ONECUT2, FXR1, HAPSTR1, TFAP2A, CDS1, AC026954.2, MIER3, RASEF, THEMIS2, HECTD1, ZNF704, ZER1, FHL2, ASCC3, SNX17, VEZT, ANKRD11, GINS1, RBM33, CYBC1, DIPK2A, TGFBR3, DYRK1B, ZNF142,
TPM2, CDCA4, NFATC3, MAFK, SERF2, DCAKD, AMIGO1, SPRY4, DPYSL3, AGA, RAPGEFL1, VTI1B, SQSTM1, FBXO33, CRIM1, CREB1, FAM168A, REEP3, HGH1, WEE1, KPNA4, JCAD, PCYT1A, ZNF267, OMG,
FMNL3, BTAF1, KLHDC10, HLA-DQA1, BLCAP, RAD23A, SLC66A1, RPRD1B, OAS3, BLTP1, WDR91, ENPP4, CRELD1, GNAS, SSU72, ARL2, SRRM4, SFT2D3, NUP210, TADA2B, UBE2I, ZNF678, RAB6B, AGAP3, MRPS23,
PGS1, ITSN2, SH3BP5L, LTBP4, MAU2, LIMS1, PPP1R9B, NR2C2, DCTN4, PPP1R12A, CHPF, ETS1, WIPI2, PROM2, KAZN, AC124312.1, COBLL1, FAT4, FUT1, NMD3, LRRC3, TIGAR, TNRC6A, ATF7, ZNF469,
SLC9A6, DBNL, CNKSR3, COQ9, SATB2, STK38, CXorf38, SHOC2, IFT57, MEF2D, KLHL21, COPS7B, UFC1, GPRASP1, CHID1, CLDN12, PFAS, CLTC, PVR, POFUT1, ISCA2, CARM1, RNF149, IL6R, NFE2L1,
TMEM259, ATL2, EVI5, RBM14-RBM4, RBM47, KPNA1, LUC7L3, EIF4EBP2, NDST1, STK35, PKN2, DNAJA1, GPRC5A, CNOT6, NEXMIF, AC012488.2, SEC14L1, HELLS, CTSB, ZFAND3, PPTC7, CDS2, TRMT112, LRRC32, CKB,
KIF21A, TMEM109, PELP1, TXNIP, ROBO4, ATG14, FAM50A, RRAGA, QTRT2, SH2B3, TNFRSF10B, TRIM16, NFAT5, PPIL2, VWF, ATP6V1G1, GIMAP5, ACBD5, MRPL35, TM7SF3, RAPGEF2, NOC2L, ASB13, FOXK1, ISLR,
HIC1, KCNJ11, TMEM245, PDIA6, FHIP2A, PHLDA3, DHTKD1, FGFR4, WBP1L, AMMECR1L, ZNF771, NKAP, NSMF, CALU, TOP3A, PRKAR2A, FYN, PCTP, ADCY1, SPATA2, FNBP1L, SLC39A10, RLIM, TMTC4, TCAIM,
INO80B-WBP1, DSEL, DUSP2, IRS2, FAM110C, CEP170, PLXND1, PRKCI, MAP3K2, IFT122, BSDC1, ASPH, DOCK5, FAM219A, QSOX1, HNRNPA2B1, HNRNPDL, PTGR3, LARP1, DNM1L, MST1R, ARRDC4, MIER2, CEBPZOS, ANGEL1,
ATXN2L, DDIT4, LITAF, SYNPO, PIP5K1A, ASAP1, ITGB8, MRGBP, UBE2J1, RTL10, POLR3F, SNURF, BDNF, WNT3A, SCAMP1, ZDHHC18, SLC25A38, NEMP1, GNAL, EMC6, ARK2N, NUP160, DDT, TRMU, POLR3D,
TOM1L2, FADS1, PTGFRN, PCNX1, TLN1, NF2, CHST3, TGFBRAP1, SLC39A1, PLA2G15, EFR3A, RBPJ, RTF1, TUBB3, KCMF1, ABCC10, HMGXB4, TSPYL5, GAA, EIF1AX, CPD, OTUB1, TBC1D16, GMPR2, AC007192.1,
CCDC86, CEMIP, PDCL, SLC20A2, CLDND1, FRMD6, FAM193B, PNRC2, BACE1, TMEM126A, HADH, RBM24, QKI, LRRC58, BAHD1, NFKB1, GPM6B, RNF152, LLGL2, HTRA1, ZNF436, PCDHA1, KPNA3, VMA12, PRKAB2,
USP53, AP000944.5, ERAP1, ARL6IP6, MAP1B, DTD2, DAG1, PIDD1, HAGHL, HNRNPA0, ANAPC13, TMEM63B, CBX4, CAP2, REXO1, RHOG, DDX3X, MYORG, PTK2B, FAF2, SEMA7A, MYH10, FZD6, AC010422.8, B3GALT6,
APOD, CTDSPL, CGN, PDLIM5, ELOVL5, ADGRL2, ALX4, SEPTIN2, CAMTA1, AAK1, CLSTN1, SLC6A11, ACOX1, NHLRC2, RAB11FIP2, PLAGL1, ADARB1, CARNMT1, PDK4, PERP, ATG4A, POM121, PPP2R2D, MAP3K13, AP2A1,
SLC5A6, ACSL1, SBNO1, CTC1, GOLGA7, NIN, DSG2, CCNF, HEATR5A, RARG, ARL10, ARSB, SUZ12, CMTR1, ZKSCAN1, ENAH, GLUD1, ENTREP3, NCKIPSD, NID1, SMURF1, SESTD1, HPS3, TIMM10B, PIAS1,
XKR8, UHRF2, PPP1R12B, CADM1, TICRR, RAB40B, RNF216, CREBL2, GABRA1, ANAPC5, PC, SIRPA, RBM12, PIP4K2C, ZFAND5, FHIP1A, FAM222B, PODXL, HSPA4L, GPATCH8, NPTN, CHM, SMPD4, TLE4, CLCN7,
KIAA1671, RFK, FAM81A, SLC29A2, RAB9A, LRPAP1, RTL8C, ADNP2, UTRN, NIPA1, TBCC, VPS33B, MYBL1, IRF4, AC132217.2, OTX1, MRPL4, TMEM121B, RFX1, IVNS1ABP, WDR37, PLPP1, SBF1, CANX, NEURL4,
DUSP6, AP1S1, CRTC3, BBC3, VPS50, ARHGAP1, ATP13A2, ENTR1, NECAP1, POLE, ANKS1A, UBE3B, CELF1, USP25, NUP58, ECHDC1, PEX5, ZSCAN22, UBE2K, ATPAF1, RAB10, PRR11, ZNF33B, ANKRD12, PARD6G,
CARHSP1, DESI1, IQGAP1, SRSF11, KIF1B, FLNB, UBE2O, MPZL3, H2BC21, CYFIP1, UAP1L1, SYPL1, CPSF7, MYL6, SIK2, SMPD1, SS18, CPSF6, SLC30A10, NMNAT2, LRCH3, AKIRIN1, KIAA0319L, JUP, ALB,
IRAK2, BUB3, USP12, SPTBN2, ZNF326, FAT3, RGS5, MCC, CENPT, CDK12, DDX17, KCTD8, ABCB1, MLXIP, RNF217, PTBP3, TACC1, WDTC1, LY9, STRN4, TCP1, WDR82, KMT2C, PDE4D, BCAR1,
CTTNBP2, TPPP3, ZNF275, ENSA, NEDD4L, TBL1X, UFL1, ACAD9, OXSM, DAPK1, AP3D1, CAMSAP2, ATXN1L, FBXO10, IP6K1, HEXA, ZNRF2, NTRK2, AQP11, FLNA, PAK1, PLEKHG3, ATP11C, EMILIN3, GPR137,
ZCCHC14, WDR4, CA2, ZSCAN9, HDGF, KCTD2, FAM168B, PIM2, CYB561, CDCA7L, ERG28, CCDC47, EIF6, SLC12A2, SLC47A1, FURIN, MRPL19, E2F3, DCAF10, CDC27, TYRO3, JADE1, KLHDC3, PDCD4, TXN2,
EIF4B, TMEM248, SMARCA1, GGA3, PAFAH2, STX17, ZMYND11, NFATC2, STXBP1, KPNB1, KCNC4, IRS1, FNDC3A, EDARADD, PDP1, BLMH, MAP3K4, FYCO1, GYS1, CBFB, MTPN, PPM1D, COL8A1, TRAPPC2B, LCOR,
ECHDC3, BCL2L1, MIA-RAB4B, SRCAP, VPS37B, LMAN2, CEP350, NEO1, CASK, ST3GAL4, TMEM268, AP3B1, ORAI2, SBNO2, C2orf42, ADAMTSL1, MIGA1, IL4R, NBR1, TSPAN14, DENR, GNG12, GTF2H1, STX1A, MED24,
SFXN1, TMBIM6, GATAD2A, PLSCR4, ATOX1, VTA1, SH2D3C, VMA21, THBS1, C5orf24, SLC22A23, FNIP1, PON2, TBC1D14, DVL3, ALKBH5, ERC1, CLOCK, CRAMP1, WDR26, SRSF5, STEAP3, LAPTM5, PABPC4L, CLUH,
EP400, B4GALT5, OIP5, PPARGC1B, NHERF2, SMAD7, SLC41A3, PBDC1, ECSCR, RAI14, GLTP, DIP2A, BRMS1, GRAMD2B, CMTM4, CDCA5, ZCCHC24, CHD1, SYNPO2, TBCEL, HBP1, ZFHX2, WSB1, APAF1, VPS51,
TXNDC5, CSF1, TMEM219, PAPPA, NHSL3, EIF1AY, TMEM183A, CAPZA2, MCRIP2, FERMT1, CREG1, SRPRA, CEP43, KCTD3, TMEM41B, USP37, NLRX1, BCL2, ZNF106, RGL1, RHPN2, TCAP, MAPRE1, ZFHX4, GSK3B,
EDA, AUP1, FCF1, SLC25A39, TBK1, G2E3, APC, PPT1, GSE1, CX3CL1, A1CF, MYB, MED22, MYO5A, GMEB2, TNFRSF1A, MED26, CREB3L1, PLXNB2, NBAS, TMEM127, SCD, KBTBD2, ACTR2, AL358472.7,
BCL9L, MCU, PNP, TAOK2, SMARCD2, CLSTN3, FN3KRP, AJUBA, SNX12, GTF3C5, UBE2R2, IL10RB, SNCG, PPP6C, DOCK4, SLC9A1, CMC4, DKK3, L1CAM, VPS4A, CBX2, CDC25B, HAS3, CEP85, TRPC4AP,
PLEC, SLC7A6, CNTNAP1, NUCKS1, TDP1, LRSAM1, SLC9A8, PLRG1, ARID5B, ANK3, LRIG2, TRIOBP, ARHGDIA, SH3PXD2B, SRPK1, DMTF1, TMED8, MYO5B, BAG3, DCTN1, MAP3K9, SMIM13, LSM14B, FBXO3, SLC46A3,
CD44, SP2, SP1, APMAP, ST6GAL1, PEX26, RIMKLB, JAGN1, SLC6A15, RIMS3, ATXN7, CD48, ABTB2, PDCD11, SMAP1, PANK2, KLHL15, DYNLL2, PANX2, AK9, SGPP2, ZFP28, PIK3R2, MYO1G, LSS,
RAB40C, LIN28B, RELN, SLC45A3, APLP2, USP19, ATP11A, ERBB3, SCN2A, LPIN2, CDC42EP2, DLD, POLR1F, C1QB, RAB12, WDR75, IST1, RABGAP1, CPEB4, HACD3, DLL4, FOSL2, NAV1, FLYWCH1, AREL1,
LRP1, SETD5, SNX11, MMD, PPP2R5C, RAPGEF1, FLT4, CHAC1, WDR83OS, PPM1F, AR, CHD9, STIP1, USP15, NRBP1, CERS1, SPPL3, RAB3D, DMTN, GPR63, NCOA3, POU2F1, RNF111, ARHGAP32, ST3GAL1,
CLN8, ATP1B2, ESYT1, TANC2, PAWR, PPIL1, CRCP, RBM25, ZNF212, DCP1A, CIBAR1, APP, SACM1L, MTARC1, NISCH, SNX9, PPIH, SCAP, CEP170B, WASL, CCNT2, AP5S1, MAP2K3, HINT1, PHF5A,
CHD3, SEL1L, P3H2, TVP23B, PDPK1, PLEKHH1, HIVEP2, NUP62, IL17RD, STX16, TRIB1, FRS2, RAB23, TMEM135, NRXN3, POLDIP3, XIRP2, FARSA, CTDSP2, DLST, IL18BP, UQCRC2, SDC2, APLN, TRIP11,
EXT2, UBE2Q2, TTC38, DENND6A, PLXNC1, PLXNA2, MTHFR, TBCCD1, SLC60A1, WDCP, UGGT1, FBLN1, PURA, STYX, RNF144B, CCDC28A, RANGAP1, BCL9, XPNPEP3, WAPL, RREB1, RGS3, GRIN1, ZNF134, SUGT1,
TFG, TOB2, ZNF609, CACNA1I, GNS, PPP1R2, FSD1, PPARGC1A, NOL4L, SLC25A36, PAGR1, SLC31A2, EIF4E, XRCC5, DENND4B, GTF3C4, RASSF8, FHDC1, ZNF346, QSER1, AGPS, PLPP2, LAMP2, SNRPN, DUSP5,
ATP1B1, CA12, TOMM34, KCNK1, SYNJ1, TSPYL2, PCSK6, PSMD7, ANLN, FASTK, NRDE2, LDOC1, BGN, MANBAL, TMEM181, HAS2, NHSL1, ZFP36L2, TOMM20, ARMCX2, SULT4A1, BPNT2, CSTPP1, HK2, ZNF264,
SHPRH, ARCN1, SOX6, ZBTB43, PECAM1, LUZP1, PRKAA2, STMN2, ZCCHC2, SOS2, SEMA3B, ABCC5, KLF7, MAP1S, AC068946.2, TATDN2, CCNE1, EFNB2, ZMAT3, HP1BP3, HSDL2, RHOF, SCAI, MED15, PIP5K1C,
GNL3L, HSPG2, LSM7, COL6A1, SPINT2, PRKCD, BAG4, ATXN7L3, TMF1, PANX1, GOLGA4, DKC1, MBTPS2, NUP50, PCDHA11, PTPRD, RPS6KB1, LRRC57, DYNC1LI2, PIM1, SESN1, ZNF445, PRDM4, NUDCD3, FH,
MAPKAPK5, GCHFR, ATF6, NACC2, SPRTN, RIF1, MAN2A2, ZNF664, LCP1, AC116366.1, PABPN1, SIAH1, DCTN5, ZFHX3, MPC1, ELAPOR1, PPP6R3, ZNF592, XRCC2, RARS1, DENND4A, GIMAP1-GIMAP5, UBFD1, YIF1B, ELK4,
NARS1, AXIN2, TXLNG, NR2F6, SLAMF7, UBN1, RAB8A, XPO6, CDK4, ARIH1, GATC, ARL8B, WBP1, AP001931.2, PHACTR1, TMBIM1, AL163636.1, SIPA1L2, USP42, TMPPE, ARNT, ATXN7L3B, RRAS2, MAP2K2, CDC42,
FADS2, CAP1, SEPTIN11, TUSC3, SEMA6B, MED21, MBP, PXDNL, EPHB4, ZSWIM1, TCTN1, OGT, WASHC4, TMED10, IAH1, SGK1, CRYBG1, BTG2, AC046185.1, CD274, ELF4, RETREG2, USP9X, CHST14, NRBP2,
LRIF1, DLG1, COG3, ZSCAN25, ILRUN, PDZD8, CNPPD1, ANKRD33B, PTPN3, CBX5, NSD1, THY1, AGRN, MTURN, UBE4B, ENTPD5, CHRM3, EPB41L1, DCUN1D1, PCGF5, SKIL, ZNF202, CYFIP2, GPBP1L1, ARMCX1,
MYO18A, ARHGEF12, EVL, CA8, BRWD1, AFAP1, TARBP1, CYP1B1, PTPA, CREBZF, SORBS2, ZNF622, PABIR2, PAK2, YRDC, MACO1, C11orf24, TIPIN, FIGNL2, GTPBP1, RIC1, RTTN, DAGLA, HRK, SFXN2,
MOB4, SDHAF2, PPP1CA, GRAMD4, PPP3R1, OXA1L, RPP25, TTC17, CABYR, PIK3C2A, TRIM44, CALB2, KIF18B, LRRC14, SCAMP5, CD58, PHACTR2, PHLPP2, AKAP12, UBE2Z, MED13, DLL1, CCNYL1, SHISA5, RBM4B,
GPR180, SLC44A2, FAM199X, TFAP4, LURAP1L, PPIF, TBC1D7, RHEB, CDK11A, PCNP, PDAP1, RGMA, TSPYL4, EXOC7, EPM2AIP1, WNK2, OXSR1, STX5, FGFR1, CDADC1, GPC3, CCDC59, DAZAP2, PEX19, FAXC,
DLG3, NTN1, ZFP1, CCT7, SLIT2, ZNRF3, FLOT2, SYT14, PLA2G12A, NCAPD2, DNAJA2, BLOC1S6, ETFRF1, BAP1, PHF20, YIPF6, ITGB5, ELMO2, DUSP3, GPR27, NCAPG, ARF4, UGT8, TACO1, KCNN4,
ALDH3B1, STMND1, TMEM138, IKBKB, KIF1C, INSR, SNAP47, HNF4A, ALG3, BPTF, KBTBD11-OT1, KLC2, MCFD2, TNFSF9, PAPOLG, FAM135A, PLXNA1, CPNE1, CHMP3, AC022384.1, THEM6, GID4, SSRP1, CLASP1, CD151,
CDK17, VDAC1, GFAP, TECPR2, LRATD2, EIF3A, FOXK2, GPR157, ANKRD28, RPL14, TNPO1, GAS2L3, SAMD4A, BCL2L2-PABPN1, ZMYND8, CUL2, CDKN1A, CBL, SLC35A4, DUS1L, PWWP2B, PPP1R21, CLU, DEPTOR, JAM3,
MYEF2, ZNF217, UBE4A, DNAJC16, TRAM2, MAPK14, SLC35E1, BTBD3, MOB3B, AMMECR1, EIF5B, MTCL1, THUMPD1, MECOM, GRB10, DDHD2, CHMP4B, KIF2A, SLC4A7, FERMT2, MMP3, PHB1, TTPAL, CYBRD1, WIPF1,
AGFG1, DPP8, TUBA1A, GOLIM4, CCND3, DHX30, FEM1C, COL1A2, GOLGA3, TFPI2, UBTD1, YAP1, PTBP1, MTMR1, UROS, PER1, AC068533.4, RBBP6, ZBTB10, PTPRF, SLC2A13, CDC42SE2, WARS2, TMEM154, ZFYVE1,
RSBN1, KCNG3, AC018809.3, ZDHHC24, IGF2BP1, MSN, TP53BP2, PDP2, COP1, XPOT, CHD6, NFIB, CCNG1, FNDC3B, ATP13A3, ATG13, CCDC174, TSPAN3, HOXA10, ATP2A2, PAM, SCAMP4, KIF5B, ZBTB7B, PRTG,
FANCI, TNFAIP3, DYRK2, PKD1, NCBP2AS2, RTL8A, HIPK3, ENG, DEF8, REV3L, STAM2, AP2B1, ARID1A, RAD23B, TMEM258, ZBED6, MINK1, QSOX2, PHC3, KATNAL1, BTLA, ABCA2, CBX6, NFIA, CD2AP,
SYDE2, SEH1L, ACO1, RTCB, SALL1, MT2A, ANP32E, PXDN, GRAMD2A, RET, HOXC11, BCAP31, TRAPPC10, GNPTAB, WWP1, CAST, LRRC47, NPM1, IFRD2, RBM39, EPHA7, ZNF503, FRK, RTN4, POC1B-GALNT4,
RFWD3, BOD1, EXOC1, DGKD, PLD1, ZSWIM3, SLC41A2, NDUFS7, TMEM255A, MAPRE2, RRAGC, LFNG, ZKSCAN2, DPY19L4, ANKRD17, PARD6B, KIF3B, MAP4, GRIA2, EFNB1, PGD, MORF4L1, ADRB2, ZNF280D, RMP64,
NRARP, CPEB3, ESR1, TLL1, LMOD1, APH1B, CACUL1, GCC1, CDC42BPB, BAIAP2, SLC22A17, RAMAC, RUBCNL, FAM107B, KMT2A, TOLLIP, IFNAR1, PPP1R3B, MXD3, MLEC, RAI1, ERBB2, MME, ACSL4, ALDH1A3,
CNNM2, CALM1, GLS, ZNF91, PHAF1, EPC1, CNOT6L, CDK5R1, GALNT7, IVD, RNPS1, MON2, AVL9, UNG, MTMR3, UBE2V1, LAMP1, KMT2D, CEP55, SEC61A1, COMMD9, MTSS2, PLBD2, CACNA2D1, SLC7A2,
B3GAT3, TMEM178B, ZC3HAV1L, SHMT1, AL365205.1, NECTIN2, SLC17A5, ZBTB46, AAGAB, AGO2, ELMOD1, CCNE2, ERF, GAN, PLEKHG4, KPNA5, UBN2, SLC39A9, PAQR3, PRR13, RNF213, ALPP, ARMC8, NCOR2, C2orf68,
PEG10, PRKAA1, TM4SF1, SPCS3, PRRC2C, RAB4B, TRAM1, RASSF5, TTL, FBN2, BRK1, LYPD5, TMEM87A, TIMP2, MAPK8, PCDHA2, POLR2D, STXBP3, SF3A3, GDA, MAPK3, PHKA1, AP3M1, PLPPR2, TARS2,
TK2, GCLC, RHOBTB2, FHIP2B, RNF24, ELL, PMP22, ERMP1, PDE3B, SPRYD3, SREBF2, SLC1A5, MFSD12, PAG1, OAF, FRYL, AC006030.1, STT3B, RORA, ATAD5, TNFRSF10C, MTCL2, ADAR, GUF1, DVL1,
G3BP1, ATP2B4, LARGE2, KIF1A, GOLT1B, CHPT1, PDK2, FNTA, CYB5B, ZNF148, MLLT6, HEY1, SOX13, NT5C2, LY6E, LIPH, GDF1, FOXO1, LARP1B, CSNK1G1, ANKRD52, IHH, KATNB1, RASGEF1B, EIF1AD,
AC092143.1, EN2, AGPAT3, CHP1, FAM78A, MTRR, CNOT7, PPM1K, ADGRL1, USP6NL, PCSK1, COPS7A, UBA6, XPR1, COL12A1, FOXO3, KIF5A, VAT1, ZDHHC17, YIPF4, PCID2, ZNF627, CARD19, SLC16A6, PI4K2B,
FKBP5, FOXG1, EEIG1, DDX3Y, SHC3, VAPB, PSAP, EID1, ZDHHC22, KDM6A, MAGI1, NFIX, CDC25A, MPRIP, SMAD2, PEDS1, SAT1, SDC4, SVIL, BHLHE40, FDFT1, PPP1R12C, PTPRN, MGRN1, FKBP1C,
DOT1L, RBM7, COL6A2, MEGF9, ACVR2A, ENTPD4, SYNRG, LATS2, MTR, AP1S3, TMEM229B, FOXD2, EGLN2, PSME3, ZMYM2, PFKFB4, TBC1D9, STX3, GDI2, XPO7, PCMT1, SPTLC1, CRLS1, RBL1, PSMB5,
GRK2, CCND2, JPT2, ZNF701, NKX3-1, NFS1, TSR3, UBE3C, NDRG4, PPM1E, ARHGAP12, SESN3, GORASP2, FAM91A1, TMUB1, FBXW7, WDR20, VASP, PPM1H, SRSF9, CDIPT, TMEM250, CTNND1, POM121C, AL121758.1,
IBTK, IRF2BPL, ATG9A, SETD7, BRD4, ASPNAT, MICALL1, PIM3, VEGFB, KXD1, SORT1, LATS1, TMEM33, ELOVL1, UTP25, VANGL1, TERF2IP, TTC39C, ADAT2, GNAI3, TPT1, NHLRC3, SLC1A2, WNT10B, XRN1,
PYM1, FASN, COL4A1, HSPB7, KLHL28, FLCN, MTMR9, FAM133B, ZHX1, LTAP1, DDX52, NFIC, FSTL4, IGSF3, ARL1, PIAS2, ZDHHC16, COX10, MED1, SLC2A3, AMOTL1, PPARA, TNIP2, NRP2, SLC7A1,
SLC19A2, SMURF2, ATP6V0E2, RAB3B, UNC5B, TCF4, RORB, PIKFYVE, JARID2, YY1, FBXL20, SNRPA1, GLCE, ARHGAP5, ACSS2, ARFGAP2, TMEM184A, SLC25A37, DIRAS1, CRACR2B, STK17A, NOTCH2, DYRK1A, LANCL1, WNK3,
PNISR, TPM1, CHD2, NCOA4, FGF9, DNAJC24, DIXDC1, NUP133, PCDHA9, GPAM, WDR33, PSMD4, MDN1, PIK3C2B, CYB561A3, SRP68, SSR1, RPLP0, USP32, C1orf226, PIGB, TSC1, SLC6A8, TBC1D2B, CDKN2A,
ZNF853, SLC30A4, GOLM2, RCE1, CLDN6, SYDE1, PIGS, IGHMBP2, RBM20, TTC23, MLPH, PI4KB, PPIL4, BACE2, EDRF1, NAT10, SURF4, MN1, CHRNE, NARF, CLCN3, CGGBP1, ERLIN2, APOB, NYNRIN,
AURKAIP1, RANBP10, IER2, ASB1, STK38L, TENM2, BRD1, GFRA1, MPP2, CDC14A, MARCHF6, TNRC6B, ZBTB44, ENC1, SIDT1, N4BP1, TELO2, MEX3A, AC253536.7, EFCAB14, ITPRIPL2, RAD50, POU3F2, UBE2QL1, SELENON,
MTMR4, LSM11, RICTOR, SPTBN1, AP1G1, RARB, ANKRD50, IPO4, RBFOX2, PHC2, TFAP2C, SSH3, RNASE4, SRPRB, WBP11, SLC39A14, SMYD4, BRPF3, GATA4, CHUK, SOCS6, SENP2, CLTB, ARHGEF9, AEBP2,
PAFAH1B2, AP1S2, AFP, RHOT2, TRAK1, COA7, MYADM, RHBDL1, SLC35G1, PPP1R16B, BRWD3, NPEPPS, FKBP1A, PGAM5, CADM3, CCSER1, DZIP1, FRY, KCNK5, GAPVD1, GLT1D1, PCDHAC2, SLC44A1, BCL2L2, PPP2R1B,
DCUN1D4, CYP26B1, MRPL37, SCARB1, PISD, CYP2S1, GNA12, EIF4G1, NUFIP2, HELZ2, OBSCN, TOR4A, UBE2B, VEGFA, USP14, DPAGT1, ABHD2, PARP12, SLC25A23, GALNT4, VTCN1, YWHAE, IPO9, DACT2, ORMDL3,
SF3A2, STAT3, EGLN3, CHEK1, MCM2, RUSF1, EIF4H, AMER1, HEG1, PSKH1, STX6, TMEM41A, XPO5, PRELID3B, RBSN, DPYSL5, UBE2W, TULP3, ATP7B, CLPB, DAPK3, TMEM161B, KLC1, BICC1, ISOC1,
GNAQ, ERGIC1, PCDHAC1, E2F7, PDRG1, ACADVL, ELOVL7, ENTPD7, IL1R1, PHIP, SNAP23, CIAPIN1, TBC1D25, CREBRF, RNF114, RAP2C, EPB41L5, PGAP3, ELL2, LRIG1, SYVN1, UHMK1, SLC10A7, ROBO2, KLHL26,
CSDE1, EXTL3, RAB1B, CAMSAP1, C12orf76, RSF1, SPOP, HOXC8, IGF2, RPTOR, PCDHA10, ANKRD46, KIF23, TPM3, TLK1, CEMIP2, ZNF117, ZNF501, CNBP, MBD6, ASH1L, PLPP6, RNF38, SON, MCF2L,
GCC2, IARS1, SIX4, TNS1, NUAK1, AC104452.1, MNT, SNRK, CDC14B, ATP6V1B2, KIAA0408, TARBP2, TAB3, B3GNT2, MON1B, MACC1, PSME4, LMAN1, SERP1, YWHAH, TMEM167B, RCOR1, RGP1, STXBP5, NAA25,
PRPS2, ANKFY1, SPARC, MAP4K2, FAM89A, LRRFIP2, GOT2, NBN, WASF2, TMEM45B, AASDHPPT, TBPL1, TBC1D13, SREBF1, ZCCHC4, PIEZO1, SLC11A2, SACS, AHNAK2, SRP72, ANKRD40, NCAM1, AKT3, SHC2, AMOT,
PDPR, DDX6, HS6ST1, UBE2D3, BTF3, PAICS, KPNA6, CYP3A5, TNKS, GPX1, FUBP1, M6PR, SLC30A7, VAMP8, FGFR3, BICDL1, FXR2, EPB41L4B, TMEM184B, CDC23, CORO1B, IL2RB, SETD1B, YTHDC1, TSEN15,
QARS1, UBE2E1, USP13, GOLGA2, ZBTB34, ID3, UNKL, MAP1A, BRI3, PTAR1, CNNM3, SLC5A3, PFKM, PLEKHA1, MYLK, STK40, PYGO2, VTI1A, ITGA2, PPRC1, AGO1, MSL1, TOMM6, RNF123, TNFAIP1,
CAVIN1, RNH1, FNIP2, AGPAT5, TGFBI, ATP5MC3, MOSMO, SINHCAF, CD164, TRIM66, RPS6KA3, NBEA, CFAP45, PDE4A, GPR107, ROCK2, TFRC, RNF43, GOLGA1, STRADA, SEC24A, UBP1, ZRANB1, RAB14, PPP2R1A,
FHL1, RAF1, ACVR2B, MAFG, CCDC6, ZNF397, BID, SAV1, ILF3, CAMTA2, INCENP, CKAP4, SRPX, RTN3, JUNB, SVIP, UBE2A, SUCLG1, COPZ1, EZR, ZNF286A, TRAF7, PRLR, CYREN, RNF44,
STARD13, DEPDC1B, SUMO3, SEMA6D, RUNX1T1, RAB11FIP1, TXLNA, AMT, DNAJA4, DENND11, ESRRG, QPRT, ZCCHC3, PCDHA5, SERPINB2, LAMTOR4, CANT1, EMC4, HMGA1, CYP27C1, FECH, BOLA3, PITPNM3, MAP2K7, REEP1,
GPR153, DHCR24, MAP2K1, PXN, RNF10, ARL5A, CCDC85C, BET1L, HMGB3, RPL18, NEBL, IRF2BP2, FBXO21, EIF2B1, NABP1, EEIG2, CTDSP1, DEDD, PPM1A, COL1A1, ENTPD1, PCDHA6, ZNF512B, RBMS1, POLR1D,
GOSR1, RPL28, PARP16, CD37, TMEM87B, CRKL, SMIM11, VPS26C, PRUNE1, UBR3, GRK3, PDXDC1, PDIA4, SRXN1, YOD1, TSC2, COXFA4, CLDN4, FAM114A1, CEP20, NXPH1, PLEKHA5, MRPL50, MLLT1, LAMC1,
BCL2L13, RAB22A, MIB1, FAM219B, LRRC1, MAPK1, NPRL3, RALGAPB, RAPH1, CAAP1, SLC67A2, CLDN1, TBC1D31, HMBOX1, BCAS1, NUP98, NUAK2, TBC1D20, VAC14, PCDHA4, AF241726.1, MKNK1, ZFYVE26, IGF2BP3, MAPK9,
ICMT, UQCR11, TEPSIN, SAMD10, TSPAN5, BLOC1S5-TXNDC5, ARL5B, TMEM43, ABCB8, VPS36, SLC66A2, CERS6, HID1, PAX9, NR4A1, C1orf21, SOD2, LOXL2, WWP2, JADE2, HOXD1, PTDSS1, PTCD3, ZBTB39, UBL3,
CNIH1, BTRC, MAP3K21, TPRG1L, NFYC, PCDHA8, HDAC7, HAUS3, IPO7, MRPS16, NPLOC4, MGAT4A, TRAF4, WNT5B, DYNC1I1, CDC37, CD55, MED11, GIGYF1, FOXP4, COPA, SGCA, CHIC1, PTPN4, SNRPB2,
RHPN1, PIK3R1, DBI, SPECC1L, LRP6, RPS6KA4, LMBR1L, PEX12, WDR47, PARM1, LCORL, MECP2, HOXC13, SOCS5, MBNL2, SRRM1, TBL1XR1, CDH1, IKZF2, API5, BCL7B, RMDN3, LAMP3, PTK7, CERK,
MNMIP1, CAB39, HMCES, MICU1, ADGRG6, URGCP, UBTD2, FOXF1, MOV10, RIC8A, MAP4K4, GRB2, SLC2A8, NSD2, AFF4, ESRRA, CAPRIN1, MEPCE, TMEM70, H2AZ2, TRIM35, CCND1, NAE1, MFAP3, GALC,
CTH, DCAF7, AADAT, ZYX, RECK, BIN1, NAA30, MMS19, CNOT11, PAFAH1B1, MTAP, LRPPRC, LAMTOR3, MMACHC, EZH1, GID8, ABL2, ANKRD39, HOXA3, CSTB, PIGT, PRMT2IP, TRABD2B, UBR7, AK4,
FGF2, PTPN12, AGO4, RAB11FIP3, AC004687.2, G6PD, KCNT2, KDELR2, RBM4, MTPAP, TRAPPC4, TP53INP1, LTBP3, CSRNP1, PRPF40A, WDR43, SPOUT1, ARFRP1, SNN, TEF, LMAN2L, NUP188, TSC22D2, PRKAR1A, PIP4P1,
GET4, MATCAP2, KMT2E, GORASP1, ARFGEF2, USP3, LMTK2, ABCB6, ZC3H12C, RNF138, MFRP, CARD10, GBA2, FSTL1, FUZ, DLC1, IRS4, SPRED1, SUN1, MBNL1, SLF2, PCDH1, TSC22D1, ABI2, ZKSCAN8,
THAP6, ANXA11, MFHAS1, ST8SIA3, MTOR, ZNF652, CBFA2T3, TBC1D8, RAD9A, GFPT1, PANK1, GBF1, CDK6, LRCH4, TAOK1, MAMSTR, TSPAN17, IFNLR1, PPFIA3, DTX2, SUCO, TAF9B, MYT1L, GOLGB1, NLK,
BTBD2, SLC75A1, PLAG1, NECTIN1, LTBP1, PCDHA13, TET3, MEX3C, SNRPC, PLEKHB2, DRAM1, SH3BP4, BZW1, GTF3C3, TEAD1, TCF3, CFLAR, FOXP2, SLC36A1, YIPF3, EIF2AK1, YTHDF1, NOB1, HECTD4, SREK1,
GLIPR1, DCP2, TBC1D24, EXD3, SPTY2D1, TNIK, PALM2AKAP2, SLC7A5, SERINC2, VAMP1, MAPK11, JPH1, TMEM130, PLPP3, SELENOI, PTBP2, ZNF462, PIGQ, SUSD6, SENP5, PMPCB, OGA, EFNA3, DGKE, SUPT16H,
SLC26A1, RTF2, LYPLA2, G3BP2, ATIC, DNAJB4, PPP1R14C, IRF2BP1, CPEB2, RAB11FIP5, HIRA, PYGB, RAB4B-EGLN2, HELZ, PABIR1, KARS1, JOSD1, PKDCC, AKAP13, SRSF2, PNPO, TMEM100, ERCC2, NCS1, UQCC1,
MMP16, GNB1, CMPK1, XPC, FBXW11, GPAT4, KCNC2, VCL, DOLPP1, IGF2R, ADGRA2, SEPTIN3, KRAS, EEFSEC, MAPKAPK3, TMED9, ATXN2, THSD4, BAZ2A, SLC38A1, GATA2, POLR1A, TBP, RAB8B, SNX1,
KDR, NSMCE3, PRKAG2, MIDEAS, ALDH2, TSC22D3, FKBP10, BAG1, ZBTB47, SH3BGRL2, SLC2A4, DNHD1, ESRP1, WSB2, KCTD12, MYO1C, MIEF2, PEDS1-UBE2V1, SRSF1, PCDHA12, ATP6V1C1, AC106886.5, CSRNP2, ITPR1, PPIA,
ERRFI1, SKI, OSBPL3, SCRN1, ZC3H11A, BAZ1A, DNAJC9, U2SURP, ADAMTS5, SPTAN1, DIAPH1, METTL16, PYCR2, CD99L2, YWHAQ, ENTPD6, CLIP4, ALDH3A2, NMT1, CAMKV, SELENOS, AKT2, PFKL, IRAK1, AL096711.2,
PPP3CB, PFKFB3, DCAF8, TRIP10, TGIF2, PTCH1, SF3A1, RBM23, ABCF2, SLC35B2, FAM234A, CARS1, RYBP, HYPK, DHX33, EXOC2, CRK, UPF1, HCFC1, RANBP3, TXNRD1, PEX13, ADD1, ADAMTS1, GABARAPL1,
CTNNBIP1, UBE2H, MRPS2, USP31, KCNH2
